Disease: craniosynostosis 6
Species: Mus musculus
Database: Alliance of Genome Resources disease annotations
Description: A craniosynostosis that has material basis in heterozygous mutation in the ZIC1 gene on chromosome 3q24.
Identifier: DOID:0061008
Synonyms: CRS6
Parent terms: is a autosomal dominant disease; is a craniosynostosis
Evidence codes: IEA electronic annotation

Associated genes (1):
- Zic1 (zinc finger protein of the cerebellum 1): implicated via orthology, IEA based on ZIC1 (Hsa)
